Organism: Homo sapiens
Source: Harmonizome dataset HMDB Metabolites of Enzymes
Set type: metabolite
Association: protein-metabolite associations by manual literature curation
Measurement: association by literature curation

Genes (34):
- MOGAT1 (monoacylglycerol O-acyltransferase 1)
- MOGAT2 (monoacylglycerol O-acyltransferase 2)
- MTTP (microsomal triglyceride transfer protein)
- CEL (carboxyl ester lipase)
- LIPA (lipase A, lysosomal acid type)
- PLB1 (phospholipase B1)
- APOC3 (apolipoprotein C3)
- CD36 (CD36 molecule (CD36 blood group))
- P4HB (prolyl 4-hydroxylase subunit beta)
- CPT1A (carnitine palmitoyltransferase 1A)
- PNLIPRP2 (pancreatic lipase related protein 2 (gene/pseudogene))
- CES1 (carboxylesterase 1)
- LPL (lipoprotein lipase)
- LIPG (lipase G, endothelial type)
- CPT2 (carnitine palmitoyltransferase 2)
- PNLIP (pancreatic lipase)
- APOA4 (apolipoprotein A4)
- PNLIPRP1 (pancreatic lipase related protein 1)
- APOB (apolipoprotein B)
- APOA5 (apolipoprotein A5)
- LIPC (lipase C, hepatic type)
- APOE (apolipoprotein E)
- LIPE (lipase E, hormone sensitive type)
- PNPLA3 (patatin like domain 3, 1-acylglycerol-3-phosphate O-acyltransferase)
- DGAT2 (diacylglycerol O-acyltransferase 2)
- CETP (cholesteryl ester transfer protein)
- SLC27A1 (solute carrier family 27 member 1)
- CPT1B (carnitine palmitoyltransferase 1B)
- MGLL (monoglyceride lipase)
- APOA1 (apolipoprotein A1)
- DGAT1 (diacylglycerol O-acyltransferase 1)
- LIPF (lipase F, gastric type)
- MOGAT3 (monoacylglycerol O-acyltransferase 3)
- PNPLA4 (patatin like domain 4, phospholipase and triacylglycerol lipase)

Gene list: TG(24:1(15Z)/20:4(8Z,11Z,14Z,17Z)/18:2(9Z,12Z))
Link: http://www.hmdb.ca/metabolites/HMDB52318
